BNC1 (basonuclin zinc finger protein 1)
Homo sapiens, ChEA3 tissue library, lung

Content: genes co-expressed with the factor in samples of this tissue

Co-expressed genes (300):
COL17A1, LAMC2, KRT5, LAMA3, PRICKLE1, PEAR1, TERT, LAMB3, DUSP7, DQX1, GJB2, KRT14, IL20RB, FGFBP1, PKP1, SERPINB5, GJB3, PNLIPRP3, PLCH2, SFN, TNS4, SEC14L2, S100A2, ARTN, ANXA8,
NECTIN1, FERMT1, KRT6A, DSC3, FAT2, ITGB4, GJB5, RP11-3J11.1, OR10Y1P, HTR7, PORCN, DSG3, AC104650.1, CERS3, TENM2, GPR87, TP63, PTHLH, SACK1B, IRF6, IL1A, KRT16P5, RP11-132M7.2, EFNB1, HEPHL1,
KRT17, IGF2R, KRT6C, ALOXE3, CLCA2, NANOGP9, HOMER3, SERINC2, S100A14, SLC27A6, JAG1, TEAD4, MICALL1, VARS2, CARD18, SLC2A9, DSCAM, CLTB, FAM110C, SNAI2, NTF4, IRX4, CDH3, CSTA, ADGRF4,
OR10S1, CKMT1A, MBD1, RNASE7, RP11-7F17.1, PRNP, SPRR4, FBXO2, KRT6B, KIF18BP1, SLC22A15, C22orf23, ITGA6, PPP1R1AP2, CDCP1, PKP3, AREG, GRHL3, LPAR3, PERP, PTGFRN, PLEK2, FBLIM1, SDC1, AL109923.1,
SERPINB2, TGFA, MDFI, CAMSAP2, MARK1, PPP4R4, AC091180.1, CELSR2, AC087762.1, KRT16, RPEP6, KCTD11, COL7A1, PPP1R14C, LUZP1, SPRR1B, SERPINB13, TGM1, KRT16P6, ANXA8L1, DLG1, RP11-1079J22.1, CDK4, SLC4A3, RHOD,
ST6GALNAC2, PTPRZ1, MTSS1, ZBED2, MT2A, LIMA1, DMRTA2, NDFIP2, PPP1R13L, DLK2, RAB38, SLC20A2, LYLDT1, ASAP2, FZD6, OR10A6, RP11-370I10.4, CD109, RP11-537E18.1, FN1, GJB6, TPBG, CALML3, RP11-495P10.9, CNOT6LP1,
IL1RAP, SLC6A15, AC002075.3, SLC16A1, ATP11B, STARD4, ARHGAP40, MT1E, CTC-518B2.8, TFAP2A, MCC, ZNF804B, SDCBP2, C1orf74, GBP6, MED24, CLSTN1, ITGA2, SEPTIN8, CKMT1B, RIN1, RPS15AP36, GM2A, PCYT1A, ARHGEF5,
OR10A3, RP11-708J19.3, ASB1, KLK9, PPIP5K1, SOX15, CGB7, ARHGEF4, PROSER2, ITCH, RP11-804M7.2, SLC7A1, ARHGEF34P, MAPK6, SLC9A1, TRBV29OR9-2, TMPRSS11D, RP11-578O24.2, LAD1, RTTN, SACK1G, NTRK2, CTC-370J7.1, SPRR2E, CLMB,
ITGA3, SPRR2D, RP11-252A24.8, PGLYRP3, GSDME, RP11-974F13.1, PDIA3P2, CTSV, SPRR2A, DSE, CBLC, WDFY2, NET1, IGF2BP2, AMOTL1, AL034550.1, SPRR1A, HMGB3P8, SMTN, DIP2B, RP11-78F17.3, A2ML1, MYL7, CTB-60B18.23, PLEKHG5,
MMP10, SERPINB7, IFNWP19, COL4A6, SOWAHC, DSP, RAB3GAP1, MEAK7, ZNF354A, USP31, PDPN, MYO5A, CYP27B1, GJB4, EVC, SUGCT, RAET1L, MMP14, RP11-310H4.6, IGSF3, DSG2, FRRS1, RP11-17P16.2, DNAJB5, TEX13B,
BICD2, WDR91, ALS2CL, SNRPGP4, SACK1C, ITGAV, TMED7-TICAM2, STAMBP, ENO1P4, TINAGL1, BLCAP, ELL2, SH3PXD2A, BMAL2, HAS3, P2RY2, KIAA1549L, SPHK1, TMTC3, MFN2, LRRC8A, ARHGEF35, CARD10, ABCC5, JUP,
PLCB3, EXTL3, ABCA13, PLXNA1, CATSPERQ, WNT7A, NXN, FAF2, MAST4, SH3TC1, IL31RA, SLC6A8, ZNF300, FOXE1, MAP4K4, S100A7, ZFYVE9, FSCN1, VSNL1, ATRN, NLRP10, ELMO3, KRT15, LYPD3, IFFO2
